# TEAD4 (TEA domain transcription factor 4) (part 3 of 5)

Organism: Homo sapiens
Source: TFLink, small- and large-scale evidence

Targets, continued:
MON1A, MON1B, MON2, MORC1, MORC2, MORC3, MORF4L1, MORF4L2, MORN1, MORN2, MORN3, MORN4, MORN5, MOSMO, MOSPD1, MOSPD2, MOV10, MOV10L1, MOXD1, MPC1, MPC2, MPDU1, MPDZ, MPG, MPHOSPH10,
MPHOSPH6, MPHOSPH8, MPHOSPH9, MPI, MPIG6B, MPLKIP, MPND, MPP1, MPP2, MPP3, MPP4, MPPE1, MPRIP, MPV17, MPV17L, MPV17L2, MPZ, MPZL1, MPZL3, MRAS, MRC2, MRE11, MRFAP1, MRFAP1L1, MRGBP,
MRGPRF, MRGPRX4, MRI1, MRLN, MRM1, MRM2, MRM3, MRNIP, MRO, MROH1, MROH2B, MROH5, MROH6, MROH7, MROH8, MRPL1, MRPL10, MRPL11, MRPL12, MRPL13, MRPL14, MRPL15, MRPL16, MRPL17, MRPL18,
MRPL19, MRPL20, MRPL21, MRPL22, MRPL24, MRPL27, MRPL28, MRPL3, MRPL30, MRPL32, MRPL33, MRPL34, MRPL35, MRPL36, MRPL37, MRPL38, MRPL39, MRPL4, MRPL40, MRPL41, MRPL42, MRPL43, MRPL44, MRPL45, MRPL46,
MRPL47, MRPL48, MRPL49, MRPL50, MRPL51, MRPL52, MRPL53, MRPL54, MRPL55, MRPL57, MRPL58, MRPL9, MRPS10, MRPS11, MRPS12, MRPS14, MRPS15, MRPS16, MRPS17, MRPS18A, MRPS18B, MRPS18C, MRPS2, MRPS21, MRPS22,
MRPS23, MRPS24, MRPS25, MRPS27, MRPS28, MRPS30, MRPS31, MRPS33, MRPS34, MRPS35, MRPS5, MRPS6, MRPS7, MRRF, MRS2, MRTFA, MRTFB, MRTO4, MS4A13, MS4A14, MS4A15, MS4A18, MS4A2, MS4A3, MS4A4A,
MS4A4E, MS4A5, MS4A6A, MS4A7, MSANTD1, MSANTD2, MSANTD3, MSANTD4, MSC, MSH2, MSH3, MSH4, MSH5, MSH6, MSI1, MSI2, MSL2, MSL3, MSLN, MSLNL, MSMB, MSMO1, MSMP, MSN, MSR1,
MSRB1, MSRB2, MSRB3, MSS51, MST1, MSTO1, MSX1, MSX2, MT1B, MT1E, MT1H, MT1X, MT2A, MT3, MTA1, MTA2, MTA3, MTAP, MTARC1, MTBP, MTCH1, MTCH2, MTCL1, MTCL2, MTCL3,
MTCP1, MTDH, MTERF1, MTERF2, MTERF3, MTERF4, MTF1, MTF2, MTFMT, MTFP1, MTFR1, MTFR1L, MTFR2, MTG1, MTG2, MTHFD1, MTHFD1L, MTHFD2, MTHFD2L, MTHFR, MTHFS, MTIF2, MTIF3, MTLN, MTM1,
MTMR1, MTMR10, MTMR11, MTMR12, MTMR14, MTMR2, MTMR3, MTMR4, MTMR7, MTMR9, MTNAP1, MTNR1A, MTNR1B, MTO1, MTOR, MTPAP, MTPN, MTR, MTRES1, MTREX, MTRF1, MTRF1L, MTRFR, MTRR, MTSS1,
MTSS2, MTTP, MTURN, MTUS1, MTUS2, MTX1, MTX2, MTX3, MUC1, MUC12, MUC15, MUC2, MUC20, MUC21, MUC4, MUCL1, MUL1, MUS81, MUSK, MUSTN1, MUTYH, MVB12A, MVB12B, MVD, MVP,
MX1, MX2, MXD3, MXD4, MXI1, MXRA5, MXRA7, MYADM, MYB, MYBBP1A, MYBL1, MYBL2, MYBPC1, MYBPC2, MYBPHL, MYC, MYCBP2, MYCBPAP, MYCL, MYCN, MYCT1, MYD88, MYDGF, MYEF2, MYEOV,
MYF5, MYG1, MYH10, MYH11, MYH15, MYH2, MYH7, MYH7B, MYH9, MYL11, MYL12A, MYL12B, MYL2, MYL4, MYL5, MYL6, MYL6B, MYL7, MYL9, MYLIP, MYLK, MYLK3, MYLK4, MYMK, MYNN,
MYO10, MYO15A, MYO15B, MYO16, MYO18A, MYO18B, MYO19, MYO1A, MYO1B, MYO1C, MYO1D, MYO1F, MYO1G, MYO1H, MYO3B, MYO5A, MYO5B, MYO5C, MYO6, MYO7A, MYO9B, MYOCD, MYOCOS, MYOF, MYOM1,
MYOM2, MYOM3, MYORG, MYOZ1, MYOZ3, MYPN, MYPOP, MYRF, MYRFL, MYRIP, MYSM1, MYT1, MYT1L, MYZAP, MZB1, MZF1, MZT1, MZT2A, MZT2B, N4BP1, N4BP2, N4BP2L2, N4BP3, NAA15, NAA16,
NAA20, NAA25, NAA35, NAA38, NAA40, NAA50, NAA60, NAA80, NAAA, NAALAD2, NAALADL1, NAALADL2, NAB1, NAB2, NABP1, NABP2, NACA, NACA2, NACAD, NACC1, NACC2, NADK, NADK2, NADSYN1, NAE1,
NAF1, NAGA, NAGK, NAGLU, NAGPA, NAIF1, NALCN, NALF1, NALF2, NAMPT, NANOG, NANOS1, NANOS3, NANP, NANS, NAP1L1, NAP1L2, NAP1L3, NAP1L4, NAP1L5, NAPA, NAPB, NAPEPLD, NAPG, NAPRT,
NAPSA, NARF, NARS1, NARS2, NASP, NAT10, NAT14, NAT16, NAT2, NAT9, NATD1, NAV1, NAV2, NAV3, NAXD, NAXE, NBAS, NBEA, NBEAL1, NBEAL2, NBL1, NBN, NBPF1, NBPF26, NBR1,
NCALD, NCAM1, NCAM2, NCAPD2, NCAPD3, NCAPG, NCAPG2, NCAPH, NCAPH2, NCBP1, NCBP2, NCBP2AS2, NCBP2L, NCBP3, NCCRP1, NCDN, NCEH1, NCF2, NCF4, NCK1, NCKAP1, NCKAP5L, NCKIPSD, NCLN, NCMAP,
NCOA1, NCOA2, NCOA3, NCOA4, NCOA5, NCOA6, NCOA7, NCOR1, NCOR2, NCR1, NCR3, NCR3LG1, NCS1, NCSTN, NDC1, NDC80, NDE1, NDEL1, NDFIP1, NDFIP2, NDN, NDNF, NDOR1, NDP, NDRG1,
NDRG2, NDRG3, NDRG4, NDST1, NDST2, NDST3, NDST4, NDUFA1, NDUFA10, NDUFA11, NDUFA12, NDUFA13, NDUFA2, NDUFA3, NDUFA5, NDUFA6, NDUFA7, NDUFA9, NDUFAB1, NDUFAF1, NDUFAF2, NDUFAF3, NDUFAF4, NDUFAF5, NDUFAF6,
NDUFAF7, NDUFAF8, NDUFB1, NDUFB10, NDUFB2, NDUFB3, NDUFB4, NDUFB5, NDUFB6, NDUFB7, NDUFB9, NDUFC1, NDUFC2, NDUFC2-KCTD14, NDUFS1, NDUFS2, NDUFS3, NDUFS4, NDUFS5, NDUFS6, NDUFS7, NDUFS8, NDUFV1, NDUFV2, NDUFV3,
NEBL, NECAB1, NECAB2, NECAB3, NECAP2, NECTIN1, NECTIN2, NECTIN3, NECTIN4, NEDD1, NEDD4, NEDD4L, NEDD8, NEDD8-MDP1, NEDD9, NEFH, NEFL, NEFM, NEGR1, NEIL2, NEIL3, NEK1, NEK10, NEK11, NEK2,
NEK3, NEK4, NEK5, NEK6, NEK7, NEK8, NEK9, NELFA, NELFB, NELFCD, NELFE, NELL1, NELL2, NEMF, NEMP1, NEMP2, NENF, NEO1, NES, NET1, NETO1, NEU1, NEU4, NEURL1, NEURL1B,
NEURL2, NEURL3, NEURL4, NEUROD1, NEUROD2, NEUROD4, NEUROG1, NEUROG2, NEUROG3, NEXN, NF1, NF2, NFASC, NFAT5, NFATC1, NFATC2, NFATC2IP, NFATC3, NFATC4, NFE2, NFE2L1, NFE2L2, NFE2L3, NFIA, NFIB,
NFIC, NFIL3, NFIX, NFKB1, NFKB2, NFKBIA, NFKBIB, NFKBID, NFKBIE, NFKBIL1, NFKBIZ, NFRKB, NFS1, NFU1, NFX1, NFXL1, NFYA, NFYB, NFYC, NGB, NGDN, NGEF, NGF, NGFR, NGLY1,
NGRN, NHEJ1, NHERF1, NHERF2, NHLRC1, NHLRC2, NHLRC3, NHP2, NHS, NHSL1, NHSL2, NHSL3, NIBAN1, NIBAN2, NIBAN3, NICN1, NICOL1, NID1, NID2, NIF3L1, NIFK, NIM1K, NINL, NIP7, NIPA1,
NIPA2, NIPAL1, NIPAL2, NIPAL3, NIPAL4, NIPBL, NIPSNAP1, NIPSNAP2, NIPSNAP3A, NIPSNAP3B, NISCH, NIT1, NIT2, NKAIN1, NKAIN2, NKAIN4, NKAP, NKAPD1, NKD1, NKG7, NKIRAS1, NKIRAS2, NKPD1, NKRF, NKTR,
NKX1-2, NKX2-1, NKX2-2, NKX2-3, NKX2-5, NKX2-6, NKX3-1, NKX3-2, NLE1, NLGN1, NLGN2, NLGN3, NLGN4X, NLK, NLN, NLRC3, NLRC4, NLRC5, NLRP1, NLRP10, NLRP12, NLRP14, NLRP2, NLRP3, NLRP6,
NLRX1, NMB, NMBR, NMD3, NME1, NME2, NME3, NME4, NME6, NME7, NMI, NMNAT1, NMNAT2, NMRAL1, NMRK1, NMRK2, NMT1, NMT2, NMU, NNAT, NNMT, NNT, NOA1, NOAZFP, NOB1,
NOC2L, NOC3L, NOC4L, NOCT, NOD1, NODAL, NOG, NOL10, NOL11, NOL12, NOL3, NOL4, NOL4L, NOL6, NOL7, NOL8, NOL9, NOLC1, NOM1, NOP10, NOP14, NOP16, NOP2, NOP53, NOP56,
NOP58, NOP9, NOPCHAP1, NOS1AP, NOS3, NOSIP, NOSTRIN, NOTCH1, NOTUM, NOX1, NOX3, NOX4, NOX5, NOXA1, NOXO1, NPAS1, NPAS2, NPAS3, NPAS4, NPAT, NPB, NPC1, NPC1L1, NPC2, NPDC1,
NPFF, NPHP1, NPHP3, NPHP4, NPHS1, NPIPB2, NPIPB8, NPL, NPLOC4, NPM1, NPM3, NPPA, NPPB, NPPC, NPR1, NPR3, NPRL3, NPTN, NPW, NPY1R, NPY2R, NQO1, NQO2, NR0B2, NR1D1,
NR1D2, NR1H2, NR1H3, NR1H4, NR1I3, NR2C1, NR2C2, NR2C2AP, NR2E1, NR2E3, NR2F1, NR2F2, NR2F6, NR3C1, NR3C2, NR4A1, NR4A2, NR4A3, NR5A2, NR6A1, NRAP, NRARP, NRAS, NRBF2, NRBP1,
NRBP2, NRDC, NRDE2, NREP, NRF1, NRG1, NRG2, NRG3, NRG4, NRGN, NRIP1, NRIP2, NRIP3, NRK, NRL, NRM, NRN1, NRN1L, NRP1, NRP2, NRSN1, NRSN2, NRTN, NRXN1, NRXN2,
NRXN3, NSA2, NSD1, NSD2, NSD3, NSFL1C, NSG2, NSL1, NSMAF, NSMCE1, NSMCE2, NSMCE3, NSMCE4A, NSMF, NSRP1, NSUN2, NSUN3, NSUN4, NSUN5, NSUN6, NSUN7, NT5C, NT5C1A, NT5C2, NT5C3A,
NT5DC1, NT5DC2, NT5DC3, NT5DC4, NT5M, NTAN1, NTAQ1, NTF4, NTHL1, NTM, NTMT1, NTN1, NTN3, NTNG1, NTNG2, NTPCR, NTRK1, NTRK2, NTRK3, NUAK1, NUAK2, NUB1, NUBP1, NUBP2, NUCB1,
NUCB2, NUCKS1, NUCLEOLIN, NUDC, NUDCD1, NUDCD2, NUDCD3, NUDT1, NUDT10, NUDT11, NUDT12, NUDT13, NUDT15, NUDT16, NUDT16L1, NUDT17, NUDT18, NUDT19, NUDT2, NUDT21, NUDT22, NUDT3, NUDT4, NUDT4B, NUDT5,
NUDT6, NUDT7, NUDT8, NUDT9, NUF2, NUFIP1, NUFIP2, NUGGC, NUMA1, NUMB, NUMBL, NUP107, NUP133, NUP153, NUP155, NUP160, NUP188, NUP205, NUP210, NUP214, NUP35, NUP37, NUP42, NUP43, NUP50,
NUP54, NUP58, NUP62, NUP62CL, NUP85, NUP88, NUP93, NUP98, NUPR1, NUS1, NUSAP1, NUTF2, NUTM1, NVL, NWD1, NWD2, NXF1, NXN, NXNL2, NXPE3, NXPE4, NXPH1, NXPH3, NXPH4, NXT1,
NXT2, NYAP1, NYAP2, NYNRIN, NYX, OAF, OARD1, OAS2, OAS3, OAT, OAZ1, OAZ2, OAZ3, OBI1, OBSCN-AS1, OBSL1, OCC1, OCEL1, OCIAD1, OCRL, OCSTAMP, ODAD1, ODAD3, ODAD4, ODAM,
ODAPH, ODC1, ODF2, ODF2L, ODF4, ODR4, OFCC1, OFD1, OGA, OGDH, OGDHL, OGFOD1, OGFOD2, OGFOD3, OGFR, OGFRL1, OGG1, OGT, OIP5, OIT3, OLA1, OLFM1, OLFM2, OLFM3, OLFML1,
OLFML2A, OLFML2B, OLFML3, OLIG2, OLR1, OMA1, OMD, OMP, ONECUT2, OOSP1, OOSP4A, OPA1, OPA3, OPHN1, OPN1SW, OPN3, OPN4, OPN5, OPRL1, OPRM1, OPTN, OR10A4, OR10G7, OR10S1, OR11L1,
OR13C2, OR13J1, OR1I1, OR2AT4, OR2F1, OR2F2, OR2T10, OR2V2, OR4D2, OR4D9, OR4F15, OR4K5, OR4N5, OR4X2, OR51B4, OR51B5, OR51D1, OR51E1, OR51M1, OR51T1, OR52B6, OR6S1, OR7A5, OR7C1, OR7G1,
OR7G2, OR7G3, OR8D1, OR8S1, OR9A4, OR9G1, OR9I1, ORAI1, ORAI2, ORAI3, ORC1, ORC2, ORC3, ORC4, ORC5, ORC6, ORM1, ORMDL1, ORMDL2, ORMDL3, OS9, OSBP, OSBP2, OSBPL10, OSBPL11,
OSBPL1A, OSBPL3, OSBPL5, OSBPL6, OSBPL8, OSBPL9, OSCAR, OSCP1, OSER1, OSGEP, OSGEPL1, OSGIN1, OSGIN2, OSMR, OSR2, OSTC, OSTF1, OSTM1, OTOP2, OTUB1, OTUB2, OTUD1, OTUD3, OTUD4, OTUD5,
OTUD6A, OTUD6B, OTUD7A, OTUD7B, OTULIN, OTULINL, OTX1, OTX2, OVCA2, OVOL1, OVOL2, OXA1L, OXCT1, OXGR1, OXLD1, OXNAD1, OXR1, OXSM, OXSR1, OXTR, P2RX1, P2RX2, P2RX4, P2RX5, P2RX6,
P2RY1, P2RY12, P2RY14, P2RY6, P3H1, P3H2, P3H3, P3H4, P3R3URF, P3R3URF-PIK3R3, P4HA1, P4HA2, P4HA3, P4HB, P4HTM, PA2G4, PAAF1, PAAT, PABIR1, PABIR2, PABPC1, PABPC1L, PABPC4, PABPC4L, PABPN1,
PACC1, PACRG, PACRGL, PACS1, PACS2, PACSIN1, PACSIN2, PACSIN3, PADI1, PADI2, PADI6, PAF1, PAFAH1B1, PAFAH1B2, PAFAH1B3, PAFAH2, PAG1, PAGE5, PAH, PAICS, PAIP1, PAIP2, PAIP2B, PAK1, PAK1IP1,
PAK2, PAK4, PAK5, PAK6, PALB2, PALD1, PALLD, PALM, PALM2AKAP2, PALM3, PALMD, PALS1, PALS2, PAM, PAMR1, PAN2, PAN3, PANK1, PANK2, PANK3, PANX1, PANX2, PAOX, PAPLN, PAPOLA,
PAPPA, PAPPA2, PAPSS1, PAPSS2, PAQR3, PAQR4, PAQR6, PAQR7, PAQR8, PARD3, PARD3B, PARD6A, PARD6B, PARG, PARK7, PARL, PARM1, PARN, PARP1, PARP10, PARP11, PARP12, PARP14, PARP16, PARP2,
PARP3, PARP4, PARP8, PARP9, PARPBP, PARVA, PARVG, PASD1, PASK, PATJ, PATL1, PATL2, PATZ1, PAWR, PAX1, PAX2, PAX5, PAX6, PAX8, PAXBP1, PAXIP1, PAXX, PBDC1, PBK, PBLD,
PBRM1, PBX1, PBX2, PBX3, PBXIP1, PC, PCBD1, PCBD2, PCBP1, PCBP2, PCBP3, PCBP4, PCCA, PCCB, PCDH1, PCDH10, PCDH12, PCDH15, PCDH17, PCDH18, PCDH19, PCDH7, PCDH8, PCDH9, PCDHA11,
PCDHA12, PCDHA4, PCDHA7, PCDHAC2, PCDHB10, PCDHB13, PCDHB2, PCDHB3, PCDHB5, PCDHB7, PCDHB9, PCDHGA1, PCDHGA10, PCDHGA11, PCDHGA2, PCDHGA3, PCDHGA4, PCDHGA7, PCDHGB1, PCDHGB3, PCDHGB6, PCDHGB7, PCDHGC3, PCDHGC5, PCED1A,
PCED1B, PCF11, PCGF1, PCGF2, PCGF3, PCGF5, PCGF6, PCID2, PCIF1, PCK1, PCK2, PCLAF, PCLO, PCM1, PCMT1, PCMTD1, PCMTD2, PCNA, PCNP, PCNT, PCNX1, PCNX2, PCNX3, PCNX4, PCOLCE,
PCP4, PCSK1, PCSK2, PCSK4, PCSK5, PCSK6, PCSK7, PCSK9, PCTP, PCYOX1, PCYOX1L, PCYT1A, PCYT1B, PCYT2, PDAP1, PDCD10, PDCD11, PDCD1LG2, PDCD2, PDCD2L, PDCD4, PDCD5, PDCD6, PDCD6IP, PDCD7,
PDCL, PDE10A, PDE11A, PDE12, PDE2A, PDE3A, PDE3B, PDE4A, PDE4B, PDE4C, PDE4D, PDE4DIP, PDE5A, PDE6B, PDE6D, PDE6G, PDE7A, PDE7B, PDE8A, PDE9A, PDF, PDGFA, PDGFB, PDGFC, PDGFD,
PDGFRA, PDGFRB, PDGFRL, PDHA2, PDHB, PDHX, PDIA3, PDIA4, PDIA5, PDIA6, PDIK1L, PDK1, PDK2, PDK3, PDK4, PDLIM1, PDLIM2, PDLIM3, PDLIM4, PDLIM5, PDLIM7, PDP1, PDP2, PDPK1, PDPN,
PDPR, PDRG1, PDS5A, PDS5B, PDSS1, PDSS2, PDXDC1, PDXK, PDXP, PDZD2, PDZD7, PDZD8, PDZD9, PDZK1, PDZK1IP1, PDZRN3, PDZRN4, PEAK1, PEAK3, PEAR1, PEBP1, PEBP4, PECAM1, PECR, PEDS1,
PEDS1-UBE2V1, PEF1, PEG10, PELI1, PELI2, PELI3, PELP1, PEMT, PENK, PEPD, PER1, PER2, PER3, PERM1, PERP, PES1, PET100, PET117, PEX1, PEX10, PEX11A, PEX11B, PEX11G, PEX12, PEX13,
PEX14, PEX19, PEX2, PEX26, PEX3, PEX39, PEX5, PEX5L, PEX6, PEX7, PFDN1, PFDN2, PFDN4, PFDN5, PFDN6, PFKFB1, PFKFB2, PFKFB3, PFKFB4, PFKM, PFKP, PFN1, PFN2, PFN3, PFN4,
PGAM1, PGAM2, PGAM5, PGAP1, PGAP2, PGAP3, PGAP4, PGAP6, PGBD1, PGBD2, PGBD3, PGBD4, PGBD5, PGC, PGCKA1, PGD, PGF, PGGHG, PGGT1B, PGK1, PGLS, PGM1, PGM2, PGM2L1, PGM3,
PGP, PGPEP1, PGPEP1L, PGRMC1, PGRMC2, PGS1, PHACTR1, PHACTR2, PHACTR4, PHAF1, PHAX, PHB1, PHB2, PHC1, PHC2, PHC3, PHETA1, PHF1, PHF10, PHF11, PHF12, PHF13, PHF14, PHF19, PHF2,
PHF20, PHF20L1, PHF21A, PHF21B, PHF23, PHF3, PHF5A, PHF6, PHF7, PHF8, PHGDH, PHGR1, PHIP, PHKA1, PHKA2, PHKB, PHKG1, PHKG2, PHLDA1, PHLDA2, PHLDA3, PHLDB1, PHLDB2, PHLDB3, PHLPP1,
PHLPP2, PHOSPHO2, PHOX2A, PHOX2B, PHPT1, PHRF1, PHTF1, PHTF2, PHYH, PHYHD1, PHYHIP, PHYHIPL, PHYKPL, PI15, PI16, PI4K2A, PI4K2B, PI4KA, PI4KB, PIANP, PIAS1, PIAS3, PIAS4, PIBF1, PICALM,
PICK1, PIDD1, PIERCE1, PIERCE2, PIEZO1, PIEZO2, PIF1, PIGA, PIGB, PIGBOS1, PIGC, PIGF, PIGG, PIGH, PIGK, PIGL, PIGM, PIGN, PIGO, PIGP, PIGQ, PIGR, PIGS, PIGT, PIGV,
PIGW, PIGX, PIGY, PIGZ, PIH1D1, PIH1D2, PIK3AP1, PIK3C2A, PIK3C2B, PIK3C2G, PIK3C3, PIK3CA, PIK3CB, PIK3CD, PIK3CG, PIK3IP1, PIK3R1, PIK3R2, PIK3R3, PIK3R4, PIK3R5, PIKFYVE, PILRA, PIM1, PIM2,
PIM3, PIMREG, PIN4, PINK1, PINX1, PIP4K2A, PIP4K2B, PIP4K2C, PIP4P1, PIP4P2, PIP5K1A, PIP5K1B, PIP5K1C, PIP5KL1, PIPOX, PIR, PISD, PITHD1, PITPNA, PITPNC1, PITPNM1, PITPNM2, PITPNM3, PITRM1, PITX1,
PITX2, PITX3, PIWIL2, PIWIL3, PIWIL4, PJA2, PJVK, PKD1L2, PKD2, PKD2L2, PKDCC, PKHD1, PKHD1L1, PKIA, PKIB, PKIG, PKLR, PKM, PKMYT1, PKN1, PKN2, PKN3, PKNOX1, PKNOX2, PKP2,
PKP3, PKP4, PLA2G12A, PLA2G12B, PLA2G15, PLA2G1B, PLA2G2A, PLA2G2F, PLA2G3, PLA2G4B, PLA2G4C, PLA2G4F, PLA2G6, PLA2R1, PLAA, PLAAT1, PLAAT3, PLAAT4, PLAAT5, PLAC1, PLAC8, PLAC9, PLAG1, PLAGL1, PLAGL2,
PLAT, PLAU, PLAUR, PLB1, PLBD2, PLCB1, PLCB3, PLCB4, PLCD1, PLCD3, PLCD4, PLCG1, PLCG2, PLCH1, PLCL1, PLCL2, PLCXD1, PLCXD2, PLD1, PLD2, PLD3, PLD6, PLEC, PLEK2, PLEKHA1,
PLEKHA2, PLEKHA3, PLEKHA5, PLEKHA6, PLEKHA7, PLEKHA8, PLEKHB1, PLEKHB2, PLEKHD1, PLEKHF1, PLEKHF2, PLEKHG1, PLEKHG2, PLEKHG3, PLEKHG4, PLEKHG4B, PLEKHG5, PLEKHG6, PLEKHG7, PLEKHH1, PLEKHH2, PLEKHH3, PLEKHJ1, PLEKHM1, PLEKHM3,
PLEKHO1, PLEKHO2, PLG, PLGRKT, PLIN3, PLK2, PLK3, PLK4, PLK5, PLLP, PLOD1, PLOD2, PLOD3, PLPBP, PLPP1, PLPP2, PLPP3, PLPP4, PLPP5, PLPP6, PLPPR1, PLPPR2, PLPPR3, PLPPR5, PLRG1,
PLS1, PLS3, PLSCR1, PLSCR2, PLSCR3, PLSCR4, PLTP, PLVAP, PLXDC1, PLXDC2, PLXNA1, PLXNA2, PLXNA4, PLXNB1, PLXNB2, PLXNB3, PLXNC1, PLXND1, PM20D2, PMAIP1, PMEL, PMEPA1, PMF1, PMFBP1, PML,
PMP22, PMPCA, PMPCB, PMS1, PMS2, PMVK, PNCK, PNISR, PNKD, PNKP, PNLDC1, PNMA1, PNMA2, PNMA8A, PNMT, PNN, PNO1, PNPLA1, PNPLA2, PNPLA3, PNPLA4, PNPLA5, PNPLA6, PNPLA7, PNPLA8,
PNPO, PNPT1, PNRC1, PNRC2, POC1A, POC1B, POC1B-GALNT4, POC5, PODXL, PODXL2, POF1B, POFUT1, POFUT2, POFUT3, POFUT4, POGK, POGLUT1, POGLUT2, POGLUT3, POGZ, POLA1, POLA2, POLB, POLD1, POLD2,
POLD3, POLD4, POLDIP2, POLDIP3, POLE, POLE2, POLE3, POLE4, POLG, POLG2, POLH, POLI, POLK, POLL, POLM, POLN, POLQ, POLR1A, POLR1B, POLR1C, POLR1D, POLR1E, POLR1F, POLR1G, POLR1H,
POLR2A, POLR2B, POLR2C, POLR2D, POLR2E, POLR2F, POLR2G, POLR2H, POLR2I, POLR2J, POLR2J3, POLR2K, POLR2L, POLR2M, POLR3A, POLR3B, POLR3C, POLR3D, POLR3E, POLR3GL, POLR3H, POLR3K, POLRMT, POM121, POM121C,
POM121L2, POMC, POMGNT1, POMGNT2, POMK, POMP, POMT1, POMT2, PON2, PON3, POP1, POP5, POP7, POPDC2, POPDC3, POR, PORCN, POT1, POTEF, POU2AF1, POU2F1, POU2F2, POU2F3, POU3F1, POU3F2,
POU3F3, POU4F1, POU4F2, POU4F3, POU6F1, POU6F2, PP2D1, PPA1, PPA2, PPAN, PPARA, PPARD, PPARG, PPARGC1A, PPARGC1B, PPAT, PPBP, PPCDC, PPCS, PPDPF, PPEF1, PPFIA1, PPFIA2, PPFIA3, PPFIA4,
PPFIBP1, PPFIBP2, PPHLN1, PPIA, PPIB, PPIC, PPID, PPIF, PPIG, PPIH, PPIL1, PPIL2, PPIL3, PPIL4, PPIL6, PPIP5K2, PPM1A, PPM1B, PPM1D, PPM1E, PPM1F, PPM1G, PPM1H, PPM1J, PPM1K,
PPM1L, PPM1M, PPM1N, PPME1, PPOX, PPP1CA, PPP1CB, PPP1CC, PPP1R10, PPP1R11, PPP1R12A, PPP1R12B, PPP1R12C, PPP1R13B, PPP1R13L, PPP1R14A, PPP1R14B, PPP1R14C, PPP1R15A, PPP1R15B, PPP1R16A, PPP1R16B, PPP1R18, PPP1R1C, PPP1R2,
PPP1R21, PPP1R26, PPP1R27, PPP1R35, PPP1R37, PPP1R3A, PPP1R3B, PPP1R3C, PPP1R3D, PPP1R3E, PPP1R3G, PPP1R42, PPP1R7, PPP1R8, PPP1R9A, PPP1R9B, PPP2CA, PPP2CB, PPP2R1A, PPP2R1B, PPP2R2A, PPP2R2D, PPP2R3A, PPP2R3B, PPP2R3C,
PPP2R5A, PPP2R5B, PPP2R5C, PPP2R5D, PPP2R5E, PPP3CB, PPP3CC, PPP3R1, PPP4C, PPP4R1, PPP4R2, PPP4R3A, PPP4R3B, PPP4R4, PPP5C, PPP5D1P, PPP6C, PPP6R1, PPP6R2, PPP6R3, PPRC1, PPT2, PPTC7, PPWD1, PPY,
PQBP1, PRAC1, PRAC2, PRADC1, PRAF2, PRAG1, PRAM1, PRAME, PRB2, PRC1, PRCC, PRCD, PRCP, PRDM1, PRDM10, PRDM11, PRDM14, PRDM15, PRDM16, PRDM2, PRDM4, PRDM5, PRDM6, PRDM8, PRDX1,
PRDX2, PRDX3, PRDX4, PRDX5, PRDX6, PREB, PRELID1, PRELID2, PRELID3A, PREP, PREPL, PREX1, PREX2, PRF1, PRG2, PRG3, PRH1, PRICKLE1, PRICKLE2, PRICKLE3, PRICKLE4, PRIM1, PRIM2, PRIMA1, PRIMPOL,
PRKAA1, PRKAA2, PRKAB1, PRKAB2, PRKACA, PRKACB, PRKAG1, PRKAG2, PRKAG3, PRKAR1A, PRKAR1B, PRKAR2A, PRKAR2B, PRKCB, PRKCD, PRKCE, PRKCG, PRKCH, PRKCI, PRKCQ, PRKCSH, PRKCZ, PRKD1, PRKD2, PRKD3,
PRKDC, PRKG2, PRKN, PRKRA, PRKRIP1, PRLHR, PRLR, PRMT1, PRMT2, PRMT2IP, PRMT3, PRMT5, PRMT6, PRMT7, PRMT9, PRND, PRNP, PROCA1, PRODH2, PROK1, PROK2, PROKR1, PROKR2, PROM1, PROM2,
PROP1, PRORP, PROS1, PROSER1, PROSER2, PROSER3, PROX1, PRP4K, PRPF18, PRPF19, PRPF3, PRPF31, PRPF38A, PRPF38B, PRPF4, PRPF40A, PRPF40B, PRPF6, PRPF8, PRPS1, PRPSAP1, PRPSAP2, PRR11, PRR12, PRR13,
PRR14, PRR14L, PRR15, PRR15L, PRR16, PRR18, PRR19, PRR3, PRR34, PRR4, PRR5, PRR5L, PRR7, PRR9, PRRC1, PRRC2A, PRRC2B, PRRC2C, PRRG1, PRRG2, PRRG4, PRRT1, PRRT1B, PRRT2, PRRT3,
PRRT4, PRRX1, PRSS1, PRSS12, PRSS16, PRSS2, PRSS21, PRSS22, PRSS23, PRSS27, PRSS3, PRSS35, PRSS36, PRSS48, PRSS50, PRSS51, PRSS56, PRSS8, PRTFDC1, PRTG, PRUNE1, PRUNE2, PRX, PRXL2A, PRXL2B,
PRXL2C, PSAP, PSAPL1, PSAT1, PSCA, PSD, PSD3, PSD4, PSEN1, PSEN2, PSENEN, PSIP1, PSKH1, PSMA1, PSMA2, PSMA3, PSMA4, PSMA5, PSMA6, PSMA7, PSMA8, PSMB1, PSMB2, PSMB3, PSMB4,
PSMB5, PSMB6, PSMB7, PSMB8, PSMB9, PSMC1, PSMC2, PSMC3, PSMC3IP, PSMC4, PSMC5, PSMC6, PSMD1, PSMD10, PSMD11, PSMD12, PSMD13, PSMD14, PSMD3, PSMD5, PSMD6, PSMD7, PSMD8, PSMD9, PSME2,
PSME3, PSME3IP1, PSME4, PSMF1, PSMG1, PSMG2, PSMG3, PSMG4, PSORS1C1, PSORS1C2, PSPC1, PSPH, PSRC1, PSTK, PSTPIP2, PTAR1, PTBP1, PTBP2, PTBP3, PTCD1, PTCD2, PTCD3, PTCH1, PTCH2, PTCHD1,
PTDSS1, PTDSS2, PTEN, PTGDR, PTGDS, PTGER2, PTGER3, PTGER4, PTGES2, PTGES3, PTGES3L, PTGFR, PTGFRN, PTGIR, PTGIS, PTGR1, PTGR2, PTGR3, PTGS1, PTGS2, PTH1R, PTHLH, PTK2, PTK2B, PTK6,
PTK7, PTMA, PTMS, PTOV1, PTP4A1, PTP4A2, PTPA, PTPDC1, PTPMT1, PTPN1, PTPN11, PTPN12, PTPN13, PTPN14, PTPN18, PTPN2, PTPN21, PTPN22, PTPN23, PTPN3, PTPN4, PTPN5, PTPN6, PTPN7, PTPN9,
PTPRA, PTPRB, PTPRC, PTPRD, PTPRE, PTPRF, PTPRG, PTPRH, PTPRJ, PTPRK, PTPRM, PTPRN, PTPRN2, PTPRO, PTPRR, PTPRS, PTPRU, PTPRZ1, PTRH1, PTRH2, PTRHD1, PTS, PTTG1, PTTG1IP, PTX3,
PUF60, PUM1, PUM2, PUM3, PURA, PURB, PURG, PUS1, PUS10, PUS3, PUS7, PUS7L, PUSL1, PVR, PWP1, PWWP2A, PWWP3A, PXDC1, PXDN, PXK, PXMP2, PXMP4, PXN, PXT1, PXYLP1,
PYCR2, PYCR3, PYDC2, PYGB, PYGL, PYGM, PYGO1, PYGO2, PYM1, PYROXD1, PYROXD2, PYURF, QARS1, QDPR, QKI, QPCTL, QPRT, QRFPR, QRICH1, QRSL1, QSER1, QSOX1, QTGAL, QTMAN, QTRT1,
QTRT2, R3HCC1, R3HCC1L, R3HDM1, R3HDM2, R3HDM4, R3HDML, RAB10, RAB11A, RAB11B, RAB11FIP1, RAB11FIP2, RAB11FIP3, RAB11FIP4, RAB11FIP5, RAB12, RAB13, RAB14, RAB15, RAB17, RAB18, RAB19, RAB1A, RAB1B, RAB20,
RAB21, RAB22A, RAB23, RAB24, RAB25, RAB26, RAB27A, RAB28, RAB2A, RAB2B, RAB30, RAB31, RAB32, RAB33A, RAB33B, RAB34, RAB35, RAB37, RAB39A, RAB39B, RAB3A, RAB3C, RAB3D, RAB3GAP1, RAB3GAP2,
RAB3IL1, RAB3IP, RAB40A, RAB40C, RAB41, RAB42, RAB43, RAB4A, RAB4B, RAB5A, RAB5B, RAB5C, RAB5IF, RAB6A, RAB6B, RAB7A, RAB7B, RAB8A, RAB9A, RABAC1, RABEP1, RABEP2, RABEPK, RABGAP1, RABGAP1L,
RABGEF1, RABGGTA, RABGGTB, RABIF, RABL2B, RABL6, RAC1, RAC3, RACK1, RAD1, RAD17, RAD18, RAD21, RAD21L1, RAD23A, RAD23B, RAD50, RAD51, RAD51AP1, RAD51AP2, RAD51B, RAD51C, RAD51D, RAD52, RAD54B,
RAD54L, RAD9A, RAD9B, RADIL, RAET1G, RAET1L, RAF1, RAG1, RAI1, RAI14, RALA, RALB, RALBP1, RALGAPA1, RALGAPB, RALGDS, RALGPS1, RALGPS2, RALY, RALYL, RAMP1, RAMP2, RAMP3, RAN, RANBP1,
RANBP10, RANBP17, RANBP2, RANBP3, RANBP6, RANBP9, RANGAP1, RAP1A, RAP1B, RAP1GAP, RAP1GAP2, RAP1GDS1, RAP2A, RAP2B, RAP2C, RAPGEF1, RAPGEF2, RAPGEF3, RAPGEF4, RAPGEF5, RAPGEF6, RAPGEFL1, RAPH1, RAPSN, RARA,
RARB, RARG, RARRES2, RARS1, RARS2, RASA1, RASA2, RASA3, RASAL1, RASAL2, RASAL3, RASD1, RASEF, RASGEF1A, RASGEF1B, RASGEF1C, RASGRF1, RASGRF2, RASGRP2, RASGRP3, RASGRP4, RASIP1, RASL10B, RASL11A, RASL11B,
RASL12, RASSF10, RASSF2, RASSF3, RASSF4, RASSF5, RASSF6, RASSF7, RASSF8, RAVER1, RAVER2, RAX, RB1, RB1CC1, RBAK, RBAK-RBAKDN, RBBP4, RBBP5, RBBP6, RBBP7, RBBP8, RBBP8NL, RBBP9, RBCK1, RBFA,
RBFOX1, RBFOX2, RBFOX3, RBIS, RBKS, RBL1, RBL2, RBM10, RBM11, RBM12, RBM12B, RBM14, RBM15, RBM15B, RBM17, RBM18, RBM19, RBM20, RBM22, RBM23, RBM24, RBM25, RBM26, RBM27, RBM28,
RBM3, RBM33, RBM34, RBM38, RBM39, RBM4, RBM41, RBM42, RBM43, RBM45, RBM46, RBM47, RBM48, RBM4B, RBM5, RBM6, RBM7, RBM8A, RBMS1, RBMS2, RBMS3, RBMX, RBMX2, RBMXL1, RBP1,
RBP2, RBP4, RBP5, RBPJ, RBPJL, RBPMS, RBSN, RBX1, RC3H1, RC3H2, RCAN1, RCAN2, RCAN3, RCBTB1, RCBTB2, RCC1, RCC1L, RCC2, RCCD1, RCE1, RCHY1, RCL1, RCN1, RCN2, RCOR1,
RCOR2, RCOR3, RCSD1, RD3, RD3L, RDH10, RDH11, RDH13, RDH14, RDH5, RDX, RECQL, RECQL4, RECQL5, REDIC1, REEP2, REEP3, REEP5, REEP6, REL, RELA, RELB, RELCH, RELL1, RELL2,
RELN, RELT, REM1, REM2, REN, REPIN1, REPS1, REPS2, RER1, RERE, RERG, RERGL, RESF1, RESP18, REST, RET, RETREG1, RETREG2, RETREG3, RETSAT, REV1, REV3L, REX1BD, REXO1, REXO2,
REXO4, REXO5, RFC1, RFC2, RFC3, RFC4, RFC5, RFESD, RFFL, RFK, RFLNA, RFNG, RFPL1, RFPL2, RFPL4B, RFT1, RFTN1, RFWD3, RFX1, RFX2, RFX3, RFX4, RFX5, RFX7, RFX8,
RFXANK, RFXAP, RGCC, RGL1, RGL2, RGL3, RGMA, RGMB, RGP1, RGS10, RGS11, RGS12, RGS14, RGS16, RGS17, RGS18, RGS2, RGS20, RGS22, RGS3, RGS4, RGS5, RGS6, RGS7, RGS9,
RGS9BP, RHAG, RHBDD1, RHBDD2, RHBDD3, RHBDF1, RHBDF2, RHBDL1, RHBDL3, RHCE, RHCG, RHD, RHEB, RHEBL1, RHEX, RHNO1, RHOA, RHOB, RHOBTB1, RHOBTB2, RHOBTB3, RHOC, RHOD, RHOF, RHOG,
RHOH, RHOQ, RHOT1, RHOT2, RHOV, RHPN1, RHPN2, RIBC1, RIBC2, RIC1, RIC8A, RIC8B, RICTOR, RIDA, RIF1, RIGI, RIIAD1, RILP, RILPL1, RILPL2, RIMBP2, RIMKLA, RIMKLB, RIMOC1, RIMS1,
RIMS2, RIMS3, RIN1, RIN2, RIN3, RING1, RINT1, RIOK1, RIOK2, RIOK3, RIOX1, RIOX2, RIPK1, RIPK2, RIPK4, RIPOR1, RIPOR2, RIPOR3, RIPPLY2, RIT1, RITA1, RLF, RLIG1, RLIM, RLN3,
RMC1, RMDN1, RMDN2, RMDN3, RMI1, RMI2, RMND1, RMND5B, RMP64, RNASE1, RNASE11, RNASE4, RNASE7, RNASEH1, RNASEH2A, RNASEH2C, RNASEK, RNASEK-C17orf49, RND1, RND2, RND3, RNF10, RNF103, RNF11, RNF111,
RNF113A, RNF114, RNF115, RNF121, RNF123, RNF125, RNF126, RNF128, RNF13, RNF130, RNF135, RNF138, RNF139, RNF14, RNF141, RNF144A, RNF144B, RNF145, RNF146, RNF149, RNF150, RNF151, RNF152, RNF157, RNF166,
RNF167, RNF168, RNF169, RNF170, RNF181, RNF182, RNF185, RNF187, RNF19A, RNF19B, RNF2, RNF20, RNF207, RNF208, RNF212, RNF213, RNF214, RNF215, RNF216, RNF217, RNF220, RNF222, RNF223, RNF224, RNF225,
RNF227, RNF24, RNF25, RNF26, RNF31, RNF32, RNF34, RNF38, RNF39, RNF40, RNF41, RNF43, RNF44, RNF5, RNF6, RNF7, RNF8, RNFT1, RNFT2, RNGTT, RNH1, RNMT, RNPC3, RNPEP, RNPEPL1,
RNPS1, RO60, ROBO1, ROBO3, ROBO4, ROCK1, ROCK2, ROGDI, ROM1, ROMO1, ROPN1L, ROR1, ROR2, RORA, RORB, RP1, RP1L1, RP2, RP9, RPA2, RPA3, RPAIN, RPAP1, RPAP2, RPAP3,
RPE, RPEL1, RPF1, RPF2, RPGR, RPGRIP1, RPGRIP1L, RPH3A, RPH3AL, RPIA, RPL10, RPL10A, RPL10L, RPL11, RPL12, RPL13, RPL13A, RPL14, RPL15, RPL17, RPL17-C18orf32, RPL18, RPL18A, RPL19, RPL22,
RPL22L1, RPL23, RPL23A, RPL24, RPL26, RPL26L1, RPL27, RPL27A, RPL28, RPL29, RPL3, RPL30, RPL31, RPL32, RPL34, RPL35, RPL35A, RPL36, RPL36A, RPL36A-HNRNPH2, RPL36AL, RPL37, RPL37A, RPL38, RPL39,
RPL39L, RPL3L, RPL4, RPL41, RPL5, RPL6, RPL7, RPL7A, RPL7L1, RPL8, RPL9, RPLP0, RPLP1, RPLP2, RPN1, RPN2, RPP14, RPP21, RPP25, RPP25L, RPP30, RPP38, RPP40, RPRD1A, RPRD1B,
RPRD2, RPRM, RPS10, RPS10-NUDT3, RPS11, RPS12, RPS13, RPS14, RPS15, RPS15A, RPS16, RPS17, RPS18, RPS19, RPS19BP1, RPS2, RPS20, RPS21, RPS23, RPS24, RPS25, RPS26, RPS27, RPS27A, RPS27L,
RPS28, RPS29, RPS3, RPS3A, RPS4X, RPS5, RPS6, RPS6KA1, RPS6KA2, RPS6KA3, RPS6KA4, RPS6KA5, RPS6KB1, RPS6KB2, RPS6KC1, RPS6KL1, RPS7, RPS8, RPS9, RPSA, RPTOR, RPUSD1, RPUSD2, RPUSD4, RRAD,
RRAGA, RRAGB, RRAGC, RRAGD, RRAS, RRAS2, RRBP1, RREB1, RRM1, RRM2, RRM2B, RRN3, RRP1, RRP12, RRP15, RRP1B, RRP36, RRP7A, RRP8, RRP9, RRS1, RSAD1, RSAD2, RSBN1, RSBN1L,
RSF1, RSL1D1, RSL24D1, RSPH1, RSPH14, RSPH3, RSPH6A, RSPO1, RSPO2, RSPO3, RSPO4, RSPRY1, RSRC1, RSRC2, RSRP1, RSU1, RTBDN, RTCA, RTEL1, RTEL1-TNFRSF6B, RTF2, RTKN, RTKN2, RTL1, RTL10,
RTL8A, RTL8B, RTL8C, RTL9, RTN1, RTN2, RTN3, RTN4, RTN4IP1, RTN4R, RTN4RL1, RTN4RL2, RTRAF, RTTN, RUBCN, RUFY1, RUFY2, RUFY4, RUMY2, RUNDC1, RUNDC3A, RUNX1, RUNX1T1, RUNX2, RUSC1,
RUSC2, RUSF1, RUVBL2, RWDD1, RWDD2A, RWDD2B, RWDD3, RWDD4, RXFP1, RXFP3, RXFP4, RXRA, RXRB, RXYLT1, RYBP, RYK, RYR1, RYR2, RYR3, S100A1, S100A10, S100A11, S100A12, S100A13, S100A14,
S100A16, S100A2, S100A3, S100A4, S100A5, S100A9, S100B, S100P, S100PBP, S100Z, S1PR1, S1PR2, S1PR3, SAA4, SAAL1, SACK1A, SACK1B, SACK1D, SACK1E, SACK1F, SACK1G, SACK1H, SACM1L, SAE1, SAFB,
SAFB2, SAGE1, SALL1, SALL2, SALL4, SAMD10, SAMD11, SAMD12, SAMD13, SAMD3, SAMD4A, SAMD4B, SAMD5, SAMD8, SAMHD1, SAMM50, SAMSN1, SAMTOR, SANBR, SAP130, SAP18, SAP25, SAP30, SAP30BP, SAP30L,
SAPCD1, SAPCD2, SAR1A, SAR1B, SARAF, SARM1, SARNP, SARS2, SART1, SART3, SASH1, SASS6, SAT1, SAT2, SATB1, SATB2, SATL1, SAV1, SAXO1, SAXO2, SAXO5, SAXO6, SAYSD1, SBDS, SBF2,
SBK1, SBK2, SBK3, SBNO1, SBNO2, SBSN, SBSPON, SCAF1, SCAF11, SCAF4, SCAF8, SCAI, SCAMP1, SCAMP2, SCAMP3, SCAMP4, SCAMP5, SCAND1, SCAND3, SCAP, SCAPER, SCARA3, SCARA5, SCARB1, SCARB2,
SCARF2, SCCPDH, SCD, SCD5, SCEL, SCFD1, SCFD2, SCG2, SCG3, SCG5, SCGB1D2, SCGB2A1, SCGB2B2, SCGB3A2, SCGN, SCHIP1, SCIN, SCLT1, SCLY, SCMH1, SCML1, SCML2, SCML4, SCN1A, SCN1B,
SCN2A, SCN3A, SCN3B, SCN4A, SCN4B, SCN5A, SCN7A, SCN8A, SCN9A, SCNM1, SCNN1A, SCNN1D, SCNN1G, SCO2, SCOC, SCP2, SCPEP1, SCRIB, SCRN1, SCRN2, SCRN3, SCRT1, SCT, SCUBE1, SCUBE2,
SCUBE3, SCX, SCYGR1, SCYGR2, SCYGR3, SCYGR4, SCYL1, SCYL2, SCYL3, SDAD1, SDC1, SDC2, SDC3, SDC4, SDCBP, SDCCAG8, SDE2, SDF2, SDF2L1, SDF4, SDHA, SDHAF2, SDHAF3, SDHAF4, SDHB,
SDHC, SDHD, SDK1, SDK2, SDR39U1, SDSL, SEC11A, SEC11C, SEC13, SEC14L1, SEC14L2, SEC14L4, SEC14L5, SEC16A, SEC16B, SEC22A, SEC22B, SEC22C, SEC23A, SEC23B, SEC23IP, SEC24A, SEC24B, SEC24C, SEC24D,
SEC31A, SEC61A1, SEC61A2, SEC61B, SEC61G, SEC62, SEC63, SECISBP2, SECISBP2L, SECTM1, SEH1L, SEL1L, SEL1L3, SELENBP1, SELENOF, SELENOH, SELENOK, SELENOM, SELENOO, SELENOP, SELENOS, SELENOT, SELENOV, SELENOW, SELP,
SEM1, SEMA3A, SEMA3B, SEMA3C, SEMA3D, SEMA3E, SEMA3F, SEMA4A, SEMA4B, SEMA4C, SEMA4F, SEMA5A, SEMA5B, SEMA6A, SEMA6B, SEMA6C, SEMA6D, SEMA7A, SENP1, SENP2, SENP3, SENP3-EIF4A1, SENP5, SENP6, SENP7,
SEPHS1, SEPHS2, SEPSECS, SEPTIN1, SEPTIN10, SEPTIN11, SEPTIN12, SEPTIN2, SEPTIN3, SEPTIN4, SEPTIN5, SEPTIN6, SEPTIN7, SEPTIN8, SEPTIN9, SERAC1, SERBP1, SERGEF, SERHL2, SERINC1, SERINC2, SERINC3, SERINC4, SERINC5, SERP1,
SERP2, SERPINA1, SERPINA10, SERPINA11, SERPINA12, SERPINA3, SERPINA7, SERPINB1, SERPINB6, SERPINB7, SERPINB8, SERPINB9, SERPINC1, SERPINE1, SERPINE2, SERPINE3, SERPINF1, SERPING1, SERPINH1, SERPINI1, SERTAD1, SERTAD2, SERTAD3, SERTAD4, SERTM1,
SESN1, SESN2, SET, SETBP1, SETD1A, SETD1B, SETD2, SETD3, SETD4, SETD5, SETD6, SETD9, SETDB1, SETDB2, SETMAR, SETX, SEZ6, SEZ6L2, SF1, SF3A1, SF3A2, SF3A3, SF3B1, SF3B2, SF3B3,
SF3B4, SF3B5, SF3B6, SFI1, SFMBT2, SFN, SFPQ, SFR1, SFRP1, SFRP2, SFRP5, SFSWAP, SFT2D1, SFT2D2, SFT2D3, SFTA2, SFTA3, SFTPC, SFTPD, SFXN1, SFXN2, SFXN3, SFXN5, SGCA, SGCB,
SGCE, SGCZ, SGF29, SGIP1, SGK1, SGK3, SGMS1, SGMS2, SGO1, SGO2, SGPL1, SGPP1, SGPP2, SGSH, SGSM1, SGSM2, SGSM3, SGTA, SGTB, SH2B1, SH2B2, SH2B3, SH2D1A, SH2D2A, SH2D4A,
SH2D4B, SH2D5, SH2D6, SH2D7, SH3BGR, SH3BGRL, SH3BGRL2, SH3BGRL3, SH3BP1, SH3BP4, SH3BP5, SH3BP5L, SH3D19, SH3GL1, SH3GL2, SH3GL3, SH3GLB1, SH3GLB2, SH3KBP1, SH3PXD2B, SH3RF1, SH3RF2, SH3RF3, SH3TC1, SH3TC2,
SH3YL1, SHANK1, SHANK2, SHANK3, SHARPIN, SHB, SHBG, SHC1, SHC3, SHC4, SHCBP1, SHD, SHE, SHF, SHFL, SHH, SHISA3, SHISA4, SHISA5, SHISA6, SHISA7, SHISA9, SHISAL2A, SHISAL2B, SHKBP1
